Organism: Drosophila melanogaster
Source: Alliance of Genome Resources disease annotations
Evidence codes: IEA electronic annotation

Associated genes (8):
- CG18095 (uncharacterized protein): marker via orthology, IEA based on IGFALS (Hsa)
- atk (artichoke): marker via orthology, IEA based on IGFALS (Hsa)
- cDIP (Common Dpr-interacting protein): marker via orthology, IEA based on IGFALS (Hsa)
- Octbeta1R (Octopamine beta1 receptor): implicated via orthology, IEA based on Htr4 (Mmu)
- conv (convoluted): marker via orthology, IEA based on IGFALS (Hsa)
- Octbeta3R (Octopamine beta3 receptor): implicated via orthology, IEA based on Htr4 (Mmu)
- CG42346 (uncharacterized protein): marker via orthology, IEA based on IGFALS (Hsa)
- Octbeta2R (Octopamine beta2 receptor): implicated via orthology, IEA based on Htr4 (Mmu)

Disease: anorexia nervosa
An eating disorder characterized by refusal to maintain a healthy body weight, and an obsessive fear of gaining weight due to a distorted self image.
Identifier: DOID:8689
Synonyms: AN; ANON
Parent terms: is a eating disorder
